GO term: cobalamin metabolic process
Species: Dictyostelium discoideum
Database: Gene Ontology annotations
Description: The chemical reactions and pathways involving cobalamin (vitamin B12), a water-soluble vitamin characterized by possession of a corrin nucleus containing a cobalt atom.
Identifier: GO:0009235
Synonyms: cobalamin metabolism; vitamin B12 metabolic process; vitamin B12 metabolism
Parent terms: is a tetrapyrrole metabolic process
Aspect: biological process
Evidence codes: IBA biological aspect of ancestor; IEA electronic annotation

Genes annotated directly (2):
- DDB_G0274205 (hypothetical protein): involved in, IBA
- DDB_G0283849 (hypothetical protein): involved in, IEA; IBA
